Organism: Sus scrofa
Source: Gene Ontology annotations
Aspect: biological process
Evidence codes: IEA electronic annotation; ISS sequence or structural similarity

Genes annotated directly (4):
- ID2 (inhibitor of DNA binding 2): acts upstream of negative effect, ISS
- RHOA (ras homolog family member A): involved in, ISS
- SIX3 (SIX homeobox 3): involved in, IEA
- TRIM71 (tripartite motif containing 71): involved in, IEA

Further genes annotated to more specific terms (25):
CNTF, CNTFR, CTNNB1, DCT, DISC1, DISP3, DLL4, FZD3, FZD9, GDPD2, INSM1, KDM1A, LRP2, LRRK2, MDK, NAP1L1, NR2E1, PROX1, PTN, RASSF10, SMARCD3, SOX10, TAFA1, TOX, WNT5A

GO term: regulation of neural precursor cell proliferation
Any process that modulates the frequency, rate or extent of neural precursor cell proliferation.
Identifier: GO:2000177
Parent terms: is a regulation of cell population proliferation
Regulates: regulates neural precursor cell proliferation
Child terms with annotated genes: regulation of oligodendrocyte progenitor proliferation (4); regulation of neuroblast proliferation (11); regulation of cell proliferation in midbrain (1); negative regulation of neural precursor cell proliferation (5); positive regulation of neural precursor cell proliferation (18)
